# RANBP1

Organism: Homo sapiens
Source: miEAA, NPInter mature

microRNAs (94):
hsa-miR-103a-2-5p hsa-miR-106a-3p hsa-miR-106b-3p hsa-miR-10a-3p hsa-miR-10b-3p hsa-miR-125a-3p hsa-miR-125b-5p hsa-miR-1271-3p hsa-miR-129-2-3p hsa-miR-129-5p hsa-miR-1306-3p hsa-miR-135b-5p hsa-miR-138-2-3p hsa-miR-142-3p hsa-miR-143-3p hsa-miR-146a-3p hsa-miR-146b-5p hsa-miR-149-3p hsa-miR-151a-3p hsa-miR-151b hsa-miR-154-3p hsa-miR-15b-5p hsa-miR-16-1-3p hsa-miR-182-3p hsa-miR-186-3p
hsa-miR-195-3p hsa-miR-200a-5p hsa-miR-20b-3p hsa-miR-212-5p hsa-miR-217-5p hsa-miR-221-3p hsa-miR-28-3p hsa-miR-296-3p hsa-miR-29a-5p hsa-miR-29b-2-5p hsa-miR-3064-3p hsa-miR-3139 hsa-miR-3184-3p hsa-miR-324-3p hsa-miR-326 hsa-miR-328-3p hsa-miR-329-3p hsa-miR-330-3p hsa-miR-346 hsa-miR-34a-3p hsa-miR-34c-5p hsa-miR-362-5p hsa-miR-370-3p hsa-miR-372-3p hsa-miR-378a-5p
hsa-miR-378b hsa-miR-378c hsa-miR-378d hsa-miR-378e hsa-miR-378f hsa-miR-378i hsa-miR-384 hsa-miR-409-5p hsa-miR-423-5p hsa-miR-424-5p hsa-miR-4319 hsa-miR-449a hsa-miR-449b-3p hsa-miR-4770 hsa-miR-487a-3p hsa-miR-489-3p hsa-miR-490-3p hsa-miR-491-3p hsa-miR-495-3p hsa-miR-497-3p hsa-miR-501-3p hsa-miR-502-5p hsa-miR-506-3p hsa-miR-519d-3p hsa-miR-526b-3p
hsa-miR-542-3p hsa-miR-551a hsa-miR-551b-5p hsa-miR-5590-3p hsa-miR-5688 hsa-miR-6088 hsa-miR-613 hsa-miR-6504-3p hsa-miR-665 hsa-miR-668-3p hsa-miR-6835-3p hsa-miR-6866-3p hsa-miR-6893-3p hsa-miR-7-2-3p hsa-miR-708-3p hsa-miR-7153-5p hsa-miR-760 hsa-miR-93-3p hsa-miR-96-5p
